# abnormal impulse conducting system conduction

Organism: Mus musculus
Source: Mouse Genome Informatics, Mammalian Phenotype annotations of single-gene genotypes
Further genes annotated only to more specific terms: 368

any functional anomaly in the impulse-conducting system composed of modified cardiac muscle and having the power of spontaneous rhythmicity and conduction more highly developed than the rest of the heart

Genes whose perturbation gives this phenotype (27):
- Abcc9 (ATP-binding cassette, sub-family C member 9): Abcc9<em3Nich>/Abcc9<em3Nich> PMID:33529173
- Bicra (BRD4 interacting chromatin remodeling complex associated protein): Bicra<em1Hzhg>/Bicra<em1Hzhg> PMID:36745292; Bicra<em2Hzhg>/Bicra<em2Hzhg> PMID:36745292
- Cap2 (cyclase associated actin cytoskeleton regulatory protein 2): Cap2<tm1a(EUCOMM)Wtsi>/Cap2<tm1a(EUCOMM)Wtsi> PMID:26616005
- Des (desmin): Des<tm1.1Ccrs>/Des<tm1.1Ccrs> PMID:25394388; Des<tm1.1Ccrs>/Des<+> PMID:25394388
- Esrrg (estrogen-related receptor gamma): Esrrg<tm1Rev>/Esrrg<tm1Rev> PMID:17618853
- Gaa (glucosidase, alpha, acid): Gaa<tm1Vdp>/Gaa<tm1Vdp> PMID:9384603
- Gja1 (gap junction protein, alpha 1): Gja1<M1Jrt>/Gja1<+> PMID:16155213; Gja1<tm1Kdr>/Gja1<+> PMID:9109444; Gja1<tm3Gfi>/Gja1<+> PMID:18077386; 1 more
- Gja5 (gap junction protein, alpha 5): Gja5<tm1(Gja7)Hvr>/Gja5<tm1(Gja7)Hvr> PMID:14630724; Gja5<tm1Paul>/Gja5<tm1Paul> PMID:9501069; Gja5<tm1Kwi>/Gja5<tm1Kwi> PMID:9501070
- Gjd3 (gap junction protein, delta 3): Gjd3<tm1.2Kwi>/Gjd3<tm1.2Kwi> PMID:16571663
- Hadhb (hydroxyacyl-CoA dehydrogenase trifunctional multienzyme complex subunit beta): Hadhb<m1Ytc>/Hadhb<m1Ytc> PMID:17116638
- Ighmbp2 (immunoglobulin mu DNA binding protein 2): Ighmbp2<nmd-2J>/Ighmbp2<nmd-2J> PMID:15069027
- Kcna1 (potassium voltage-gated channel, shaker-related subfamily, member 1): Kcna1<tm1Tem>/Kcna1<tm1Tem> PMID:20392939
- Kcnab1 (potassium voltage-gated channel, shaker-related subfamily, beta member 1): Kcnab1<tm1Kwak>/Kcnab1<tm1Kwak> PMID:15662035
- Kcnip2 (Kv channel-interacting protein 2): Kcnip2<tm1Krc>/Kcnip2<tm1Krc> PMID:11747815
- Lmna (lamin A): Lmna<tm1Gbon>/Lmna<tm1Gbon> PMID:15548545
- Mmp9 (matrix metallopeptidase 9): Mmp9<tm1Tvu>/Mmp9<tm1Tvu> PMID:18332263
- Nkx2-5 (NK2 homeobox 5): Nkx2-5<tm1Siz>/Nkx2-5<+> PMID:15085192; Nkx2-5<tm1.1Hkas>/Nkx2-5<+> PMID:26226998
- Nup155 (nucleoporin 155): Nup155<Gt(RRD107)Byg>/Nup155<+> PMID:19070573
- Pacsin2 (protein kinase C and casein kinase substrate in neurons 2): Pacsin2<tm1.1Cgn>/Pacsin2<tm1.1Cgn> PMID:29107716
- Rgs6 (regulator of G-protein signaling 6): Rgs6<tm1Lex>/Rgs6<tm1Lex> PMID:20884879
- Scn5a (sodium channel, voltage-gated, type V, alpha): Scn5a<tm1Agrc>/Scn5a<+> PMID:11972032; Scn5a<tm1Pec>/Scn5a<+> PMID:11533705; Scn5a<tm1Agrc>/Scn5a<+> PMID:15809371; 6 more
- Sp4 (trans-acting transcription factor 4): Sp4<tm1Krc>/Sp4<tm1Krc> PMID:11007485; Sp4<tm2.1Krc>/Sp4<tm2.1Krc> PMID:16430881
- Tbx3 (T-box 3): Tbx3<tm2.1Moon>/Tbx3<tm2.1Moon> PMID:22203979
- Tbx5 (T-box 5): Tbx5<tm1.1Jse>/Tbx5<+> PMID:15289437; Tbx5<tm1.1Jse>/Tbx5<+> PMID:11572777
- Vegfa (vascular endothelial growth factor A): Vegfa<tm1Pec>/Vegfa<tm1Pec> PMID:10229225
- Vegfb (vascular endothelial growth factor B): Vegfb<tm1Ueks>/Vegfb<tm1Ueks> PMID:11457758
- Xirp2 (xin actin-binding repeat containing 2): Xirp2<tm1Jl>/Xirp2<tm1Jl> PMID:29306897

Identifier: MP:0003137
Synonyms: abnormal bundle of Kent conduction; abnormal cardiac muscle conduction
Parent terms: is a abnormal cardiovascular system physiology
Child terms with annotated genes: abnormal frontal plane axis (2); abnormal atrioventricular bundle conduction (3); abnormal atrioventricular node conduction (81); abnormal sinoatrial node conduction (41); abnormal heart electrocardiography waveform feature (373); heart block (98)
